GO term: negative regulation of Notch signaling pathway
Species: Sus scrofa
Database: Gene Ontology annotations
Description: Any process that stops, prevents, or reduces the frequency, rate or extent of the Notch signaling pathway.
Identifier: GO:0045746
Synonyms: down regulation of Notch signaling pathway; down-regulation of Notch signaling pathway; downregulation of Notch signaling pathway; negative regulation of N signaling pathway; negative regulation of N signalling pathway; negative regulation of Notch signalling pathway
Parent terms: is a regulation of Notch signaling pathway; is a negative regulation of signal transduction
Regulates: negatively regulates Notch signaling pathway
Aspect: biological process
Evidence codes: IBA biological aspect of ancestor; IEA electronic annotation; ISS sequence or structural similarity

Genes annotated directly (6):
- DLK1 (delta like non-canonical Notch ligand 1): involved in, IBA
- BEND6 (BEN domain containing 6): involved in, IEA; IBA
- DLL1 (delta like canonical Notch ligand 1): involved in, IBA
- DLL3 (delta like canonical Notch ligand 3): involved in, IBA
- MMP14 (matrix metallopeptidase 14): involved in, IEA; ISS
- NFKBIA (NFKB inhibitor alpha): involved in, ISS

Genes annotated directly: involved in, IBA; IEA (4):
ARRB1, NRARP, DLL4, TCIM

Genes annotated directly: involved in, IEA (13):
- ARRDC1 (arrestin domain containing 1)
- CBFA2T2 (CBFA2/RUNX1 partner transcriptional co-repressor 2)
- CDK3 (cyclin dependent kinase 3)
- CHAC1 (ChaC glutathione specific gamma-glutamylcyclotransferase 1)
- DLK2 (delta like non-canonical Notch ligand 2)
- GDPD5 (glycerophosphodiester phosphodiesterase domain containing 5)
- HEY1 (hes related family bHLH transcription factor with YRPW motif 1)
- HEY2 (hes related family bHLH transcription factor with YRPW motif 2)
- HIF1AN (hypoxia inducible factor 1 subunit alpha inhibitor)
- LFNG (LFNG O-fucosylpeptide 3-beta-N-acetylglucosaminyltransferase)
- NEURL1 (neuralized E3 ubiquitin protein ligase 1)
- TSPAN15 (tetraspanin 15)
- ZBTB7A (zinc finger and BTB domain containing 7A)
